transmembrane transporter binding (GO:0044325)
Rattus norvegicus, miEAA, GO Annotations indirect mature

microRNAs (26):
- rno-miR-29a-3p
- rno-miR-135a-5p
- rno-miR-146a-5p
- rno-miR-30a-5p
- rno-miR-290
- rno-miR-30c-5p
- rno-miR-543-5p
- rno-miR-378a-3p
- rno-miR-335
- rno-miR-34a-5p
- rno-let-7a-5p
- rno-miR-212-3p
- rno-miR-30b-5p
- rno-miR-181a-5p
- rno-miR-9a-3p
- rno-miR-128-3p
- rno-miR-29c-3p
- rno-miR-181d-3p
- rno-miR-132-3p
- rno-miR-200a-3p
- rno-miR-298-5p
- rno-miR-497-5p
- rno-miR-24-3p
- rno-miR-29b-3p
- rno-miR-1-3p
- rno-miR-26b-5p
